Organism: Mus musculus
Source: Rat Genome Database disease ontology annotations
Evidence codes: IAGP association of genotype and phenotype; IMP mutant phenotype; ISO sequence orthology

Genes annotated directly (2):
- Hexb (hexosaminidase B): IAGP from MouseDO; ISO from CTD; ISO from OMIM; 3 more
- Ccl3 (C-C motif chemokine ligand 3): IMP PMID:15155903

Disease: Sandhoff disease
A GM2 gangliosidosis that is characterized by an accumulation of GM2 gangliosides, particularly in neurons, and that has material basis in mutation in the beta subunit of hexosaminidase (HEXB) on chromosome 5q13.
Identifier: DOID:3323
Synonyms: adult Sandhoff disease; beta-hexosaminidase-beta-subunit deficiencies; beta Hexosaminidase beta Subunit Deficiency; gangliosidosis G(M2), type II; Gangliosidosis, GM2, type II (Sandhoff or variant 0); GM2 Gangliosidosis, Type 2
Parent terms: is a GM2 gangliosidosis
Child terms with annotated genes: Sandhoff Disease, Infantile Type (1)
